Transcription factor: PLAG1 (PLAG1 zinc finger)
Species: Homo sapiens
Database: ChEA3 tissue library, colon
Content: genes co-expressed with the factor in samples of this tissue

Co-expressed genes (300):
ILDR2, FREM2, LIX1, LRRN3, SERAC1, RP11-536C10.10, MPP4, PYGO1, KLHL7, GPATCH11, TENM2, CENPL, PHF6, MMP16, SLAIN1, EEF1AKMT3, UBXN7, RADX, DSG1, TMEM170B, SOX5, CYP27C1, ADCY1, RBM20, FAM120C,
SCML2, CHML, AR, KIF3A, DGKE, LRATD2, HYCC1, SLC35B4, TMTC3, SENP2, TUB, HOXC12, RPL13AP, ELAVL2, SV2A, SNHG33, SV2C, HOXC11, TTL, RP11-536C10.20, HS6ST3, FNBP1P1, CSRP2, AC003958.1, KRT41P,
LRP12, EPHA8, FIGN, GTF2IP6, NRG4, TMEM183AP1, KCNH7, PCNPP1, MAGEA13P, TMX4, BARHL2, NF1P7, FAR2P1, SNX27, DNAJC18, TRDMT1, FAM161A, ZNF365, DBT, MED15P1, LHX9, CAVIN4, SLC16A10, KRT37, DACH2,
SYT9, NF1P6, WDR19, RP11-17M15.4, CRB1, EVI5, GAPDHP22, RP11-536C10.9, KRT39, RP11-38J22.2, LIMS1, PPM1E, MYEF2, TTC3P1, SMR3B, CDIN1, KNOP1P3, KIAA1549, RPGRIP1L, COL26A1, CCDC88A, SLCO5A1, ZNF614, CPT1C, ZNF571,
RBM43, C1orf167, CTAG2, UCHL1, DHX57, POTEI, ADAM17, LA16C-60G3.8, WIF1, NF1P4, POU5F1B, MEIG1, MTCO2P16, RCC2P3, OR2H5P, DNAH8, LPIN1, HDIP1, MIGA1, RCN2, PCDHA10, EFR3B, NUDT11, FAM234B, LRRC49,
CEP89, MANSC4, STXBP1, CABP4, SNTB2, RIMS4, VN1R108P, DELEC1, SLC9A7, MYO15A, EFCAB10, MORN4, FAM171B, STK38L, MSH6, GAPVD1, ZFP82, RP11-810K23.7, ZNF329, CEP97, ZNF486, RP11-810K23.10, DSPP, MCFD2, DYNC2H1,
NPHP1, PDZD7, LOC102724560, LRRC63, RP11-536C10.26, GRIK2, GRHL1, TANC2, RPL3L, PATE4, ABI2, OTUD7B, ZNF569, ODAD4, ZNF280C, OR7M1P, DSTYK, ZNHIT3, COX7A2P1, OSBPL6, FAM151B, FBXL20, AC092933.4, PCDH9, EFNA5,
PTPN14, SLC24A2, FXYD6P2, RP11-501C14.7, GPLD1, DUXAP9, SEC14L5, PRTG, JHY, C1orf105, AC005682.6, DSEL, NLN, SPAG17, BTBD8, CA5B, GLP1R, LAMTOR3P1, POLN, KRTAP19-3, HSD11B1L, RP11-1021O19.2, CACNB4, KCNH5, SEPTIN14,
FNDC3CP, SHC3, ANKRD20A19P, HOATZ, RP11-290L7.3, HDGFL1, AL022345.7, AFF3, BNIP3P17, RPS15AP36, NXPH1, PPP1R27, CNTLN, SOAT1, ACSM6, RAD1, MED15P7, NLGN1, TTBK2, TSPYL3, AMER1, CCDC77, TFAP2B, ZNF470, ZNF233,
SIKE1, SENP5, LCLAT1, AAK1, MAGEA6, LRRC10, MAGI2, ANP32E, SLC16A7, ABRAXAS1, EYA4, SLC35D4, ERCC4, RP11-111M22.2, MAPDA, WDR17, DGKB, ZNF639, IREB2, ERC2, KBTBD7, ATP11C, PLAAT1, DLX1, CLGN,
TEAD1, STX2, METTL6, CTD-2568A17.1, SOX11, NANP, BBX, SIAH3, DRC3, TTPAL, ZC3H8, GID4, IFIT1P1, FKTN, SEC14L6, TCTN2, KIAA2012, BEND6, KCNMB3, GPALPP1, AASS, AP3B2, DLG2, P3H1, ARG2,
PTCHD4, EFCAB12, KPNA4, PRDM5, ZNF419, SCART1, SPTA1, CCDC148, DZANK1, RAD9B, CEP41, NXPE3, DPY19L1P1, ZNF333, MYO16, PGM2L1, PIK3C3, OLAH, FGF13, ANKUB1, ERBB4, OR2H2, MYCBPAP, EDA, STYX
